Organism: Homo sapiens
Source: Harmonizome dataset CTD Gene-Chemical Interactions
Set type: chemical
Association: gene-chemical associations by manual literature curation
Measurement: association by literature curation

Genes (16):
MAPKAPK2, OAT, MAPK10, MAPK7, MAPK14, CASP9, MAPK12, MKNK1, ALOX5, EIF4EBP1, AKR1B1, EIF4E, CASP8, CASP3, AQP9, UBXN1

Set: Sorbitol
Link: http://ctdbase.org/detail.go?type=chem&acc=D013012
